# GOBP_KETONE_BODY_BIOSYNTHETIC_PROCESS

Organism: Homo sapiens
Source: MSigDB 2026.2.Hs, GO biological process

ketone body biosynthetic process

Members (5):
ACSS3, HMGCLL1, HMGCS2, AACS, HMGCL

Exact source: GO:0046951
